# colon mucosa

Organism: Mus musculus
Source: Alliance of Genome Resources curated wild-type expression
Aspect: anatomical structure

Genes expressed here (12):
- Calca (calcitonin/calcitonin-related polypeptide, alpha): (TS27, immunohistochemistry) PMID:16142452
- Elf3 (E74-like factor 3): (TS28, northern) PMID:9395241
- Flcn (folliculin): (TS28, knock-in reporter) PMID:19843504
- Gsn (gelsolin): (TS28, immunohistochemistry) PMID:9819354
- Kif26a (kinesin family member 26A): (TS28, RNA in situ) PMID:19914172
- Med1 (mediator complex subunit 1): (TS28, RNA in situ) PMID:9708794
- Ncoa1 (nuclear receptor coactivator 1): (TS28, RNA in situ) PMID:9708794
- Pparg (peroxisome proliferator activated receptor gamma): (TS28, RNA in situ) PMID:9708794
- Slc6a14 (solute carrier family 6 (neurotransmitter transporter), member 14): (TS28, RNA in situ) PMID:11447016
- Tac1 (tachykinin 1): (TS27, immunohistochemistry) PMID:16142452
- Tff3 (trefoil factor 3, intestinal): (TS28, RNA in situ) PMID:18326859
- Trpv1 (transient receptor potential cation channel, subfamily V, member 1): (TS27, immunohistochemistry) PMID:16142452; (TS28, immunohistochemistry) PMID:16142452

Further genes annotated to more specific terms (43):
- Ptpn23 (protein tyrosine phosphatase, non-receptor type 23)
- Klf6 (Kruppel-like transcription factor 6)
- Scin (scinderin)
- Krt19 (keratin 19)
- Smad3 (SMAD family member 3)
- Reg3b (regenerating islet-derived 3 beta)
- Muc2 (mucin 2)
- Ca12 (carbonic anhydrase 12)
- Pdgfa (platelet derived growth factor, alpha)
- Ctnnb1 (catenin beta 1)
- Retnlb (resistin like beta)
- Adamts15 (ADAM metallopeptidase with thrombospondin type 1 motif 15)
- Gnat3 (G protein subunit alpha transducin 3)
- Apoa1 (apolipoprotein A-I)
- Hnf4g (hepatocyte nuclear factor 4, gamma)
- Hltf (helicase-like transcription factor)
- Pde2a (phosphodiesterase 2A, cGMP-stimulated)
- Ezr (ezrin)
- Cdx2 (caudal type homeobox 2)
- Krt8 (keratin 8)
- Psca (prostate stem cell antigen)
- Gpa33 (glycoprotein A33 transmembrane)
- Dclk1 (doublecortin-like kinase 1)
- Chga (chromogranin A)
- Qsox1 (quiescin Q6 sulfhydryl oxidase 1)
- Psap (prosaposin)
- Hr (Hr, lysine demethylase and nuclear receptor corepressor)
- Sst (somatostatin)
- Isl1 (ISL1 transcription factor, LIM/homeodomain)
- Fgfr2 (fibroblast growth factor receptor 2)
- Hnf4a (hepatic nuclear factor 4, alpha)
- Cdx1 (caudal type homeobox 1)
- Cdkn1c (cyclin dependent kinase inhibitor 1C)
- Dlg1 (discs large MAGUK scaffold protein 1)
- Myo1a (myosin IA)
- Reg3g (regenerating islet-derived 3 gamma)
- Hint1 (histidine triad nucleotide binding protein 1)
- Pla2g1b (phospholipase A2, group IB, pancreas)
- Spire2 (spire type actin nucleation factor 2)
- Lims1 (LIM and senescent cell antigen-like domains 1)
- Pls1 (plastin 1 (I-isoform))
- Stk16 (serine/threonine kinase 16)
- Klf5 (Kruppel-like transcription factor 5)

Identifier: EMAPA:27375
Parent terms: is a large intestine mucosa; part of colon
Child terms with annotated genes: colon epithelium (43); colon lamina propria (2); colon muscularis mucosa (2)
